Organism: Mus musculus
Source: RegNetwork

Targets (41):
Abcb11 Abcb4 Abcc2 Apoa1 Birc2 Birc3 Cyp7a1 Ep300 Esr2 Esrrb Esrrg Hnf4a Med1 Nr0b1 Nr0b2 Nr1d1 Nr1d2 Nr1h3 Nr1i2 Nr1i3 Nr2c2ap Nr2e1 Nr2f6 Nr4a1 Nr4a2
Nr5a1 Nr5a2 Nrbf2 Ppard Pparg Rara Rarg Rorc Rxra Rxrb Sirt1 Slc51a Slc51b Smarca4 Thrb Vdr

Regulator: Nr1h4 (nuclear receptor subfamily 1, group H, member 4)
